# GOBP_RENAL_ABSORPTION

Organism: Mus musculus
Source: MSigDB 2026.2.Mm, GO biological process

renal absorption

Members (59):
Adipoq, Agt, Amn, Ang2, Aqp1, Aqp3, Aqp4, Aqp7, Avp, Avpr2, Cd2ap, Clcnkb, Cldn13, Cldn16, Cldn19, Cldn4, Comt, Ctns, Cul3, Dab2, Edn1, Ednra, Ednrb, Fabp1, Gas6,
Gnas, Gsn, Guca2b, Has2, Hnf1a, Hyal2, Kcnj1, Kcnq1, Kirrel1, Klhl3, Maged2, Mllt6, Nherf1, Oxsr1, Ppp3ca, Prkaca, Prkca, Pth, Pth1r, Rhpn1, Sctr, Slc12a1, Slc12a3, Slc15a2, Slc5a1,
Slc5a2, Slc5a4a, Slc5a4b, Slc6a18, Stk39, Trpv5, Umod, Wnk3, Wnk4

Exact source: GO:0070293
